Organism: Homo sapiens
Source: miEAA, miRTarBase mature

microRNAs (28):
hsa-miR-324-5p, hsa-miR-297, hsa-miR-4722-3p, hsa-miR-93-5p, hsa-miR-6747-3p, hsa-miR-1-3p, hsa-miR-6727-3p, hsa-miR-486-5p, hsa-miR-223-5p, hsa-miR-3137, hsa-miR-6867-5p, hsa-let-7e-5p, hsa-miR-511-3p, hsa-miR-5580-3p, hsa-miR-1277-5p, hsa-miR-149-5p, hsa-miR-1976, hsa-miR-6829-3p, hsa-miR-6791-3p, hsa-miR-496, hsa-miR-190a-3p, hsa-miR-9-5p, hsa-miR-3924, hsa-miR-4279, hsa-miR-567,
hsa-miR-574-5p, hsa-miR-5571-5p, hsa-miR-5011-5p

microRNA set: SEC23IP
